left coronary artery
Mus musculus, Alliance of Genome Resources curated wild-type expression

Identifier: EMAPA:36531
Parent terms: is a coronary artery
Aspect: anatomical structure

Genes expressed here (2):
- Gja5 (gap junction protein, alpha 5): (TS24, immunohistochemistry) PMID:29859889
- Pecam1 (platelet/endothelial cell adhesion molecule 1): (TS24, immunohistochemistry) PMID:24016759
